# regulation of protein localization

Organism: Homo sapiens
Source: miEAA, miRPathDB GO Biological process mature

microRNAs (46):
hsa-miR-625-3p hsa-miR-33a-5p hsa-miR-451a hsa-miR-193a-3p hsa-miR-143-3p hsa-miR-29b-3p hsa-miR-133a-3p hsa-miR-675-5p hsa-miR-126-3p hsa-miR-193b-3p hsa-miR-200b-3p hsa-miR-138-5p hsa-miR-29a-3p hsa-miR-155-5p hsa-miR-200c-3p hsa-miR-30a-5p hsa-miR-34a-5p hsa-miR-1-3p hsa-miR-199a-5p hsa-miR-146b-5p hsa-miR-1255b-5p hsa-miR-4278 hsa-miR-877-3p hsa-miR-125b-5p hsa-miR-135a-5p
hsa-miR-9-3p hsa-miR-378a-3p hsa-miR-200a-3p hsa-miR-31-5p hsa-miR-27a-3p hsa-miR-125a-5p hsa-miR-493-3p hsa-miR-1255a hsa-miR-550a-3p hsa-miR-22-3p hsa-miR-214-3p hsa-miR-1471 hsa-miR-6826-5p hsa-miR-27a-5p hsa-miR-574-3p hsa-miR-205-5p hsa-miR-203a-3p hsa-miR-146a-5p hsa-miR-494-3p hsa-miR-223-3p hsa-miR-21-5p
